Organism: Homo sapiens
Source: Enrichr library Rare Diseases AutoRIF Gene Lists
Set type: genes associated with a disease
Resource: https://amp.pharm.mssm.edu/geneshot/

Genes (58):
AKAP5, AKAP9, ANK2, ARX, ATP1A2, CA2, CACNA1A, CACNA1C, CACNA1D, CACNA1E, CACNA1F, CACNA1H, CACNA1I, CACNA1S, CACNA2D1, CACNB2, CASQ2, CAV1, CAV2, CAV3, CDK5, CNTNAP2, CTNNA3, DHPS, FOS,
FSTL1, GDNF, GEM, INA, KCNE1, KCNE2, KCNH2, KCNJ2, KCNN3, KCNQ1, LCK, MPG, MYL11, NAV1, ORAI1, PKP2, PRKCA, PTBP2, RHOA, RYR1, RYR2, RYR3, SCD, SCN1A, SCN4B,
SCN5A, SHANK3, STIM1, TAFAZZIN, TPO, TRPA1, TRPM4, TRPV1

Gene list: Long QT syndrome 8
